cation binding
Candida dubliniensis CD36, Gene Ontology annotations

Binding to a cation, a charged atom or group of atoms with a net positive charge.

Identifier: GO:0043169
Parent terms: is a ion binding
Child terms with annotated genes: AMP binding (4); thiamine binding (1); thiamine pyrophosphate binding (5); metal ion binding (340); proton binding (1)
Aspect: molecular function
Further genes annotated only to more specific terms: 348
Evidence codes: IEA electronic annotation

Genes annotated directly: enables, IEA (5):
GLC3, PTC2, PTC1, PTC5, PTC4
